# facioscapulohumeral muscular dystrophy

Organism: Mus musculus
Source: Rat Genome Database disease ontology annotations
Evidence codes: IAGP association of genotype and phenotype; ISO sequence orthology

An autosomal dominant degenerative muscle disease characterized by slowly progressive weakness of the muscles of the face, upper-arm, and shoulder girdle. The onset of symptoms usually occurs in the first or second decade of life. Affected individuals usually present with impairment of upper extremity elevation. This tends to be followed by facial weakness, primarily involving the orbicularis oris and orbicularis oculi muscles. (Neuromuscul Disord 1997;7(1):55-62; Adams et al., Principles of Neurology, 6th ed, p1420)

Genes annotated directly (12):
- Col3a1 (collagen, type III, alpha 1): ISO from CTD PMID:12868502
- Slc25a4 (solute carrier family 25 (mitochondrial carrier, adenine nucleotide translocator), member 4): ISO PMID:15551024
- Hspa1b (heat shock protein family A (Hsp70) member 1B): ISO from CTD PMID:12868502
- Hspa4 (heat shock protein family A (Hsp70) member 4): ISO from CTD PMID:12868502
- Large1 (LARGE xylosyl- and glucuronyltransferase 1): IAGP from MouseDO
- Fat1 (FAT atypical cadherin 1): IAGP from MouseDO
- Acan (aggrecan): ISO from CTD PMID:12868502
- Cdkn1a (cyclin dependent kinase inhibitor 1A): ISO from CTD PMID:12868502
- Duxbl1 (double homeobox B-like 1): ISO from CTD PMID:22796148
- Eln (elastin): ISO from CTD PMID:12868502
- Lum (lumican): ISO from CTD PMID:12868502
- Dcn (decorin): ISO from CTD PMID:12868502

Further genes annotated to more specific terms (11):
- Frg1 (FSHD region gene 1)
- Dnmt3b (DNA methyltransferase 3B)
- Rtn2 (reticulon 2 (Z-band associated protein))
- Ryr1 (ryanodine receptor 1, skeletal muscle)
- Xk (X-linked Kx blood group antigen, Kell and VPS13A binding protein)
- Adss1 (adenylosuccinate synthase 1)
- Pura (purine rich element binding protein A)
- Smchd1 (SMC hinge domain containing 1)
- Lrif1 (ligand dependent nuclear receptor interacting factor 1)
- Dysf (dysferlin)
- Tk2 (thymidine kinase 2, mitochondrial)

Identifier: DOID:11727
Synonyms: facioscapulohumeral atrophies; facioscapulohumeral atrophy; Facio-Scapulo-Humeral Dystrophy; facioscapulohumeral muscular dystrophies; Facioscapulohumeral Type Progressive Muscular Dystrophy; Facioscapuloperoneal Muscular Dystrophy
Parent terms: is a muscular dystrophy
Child terms with annotated genes: facioscapulohumeral muscular dystrophy 3 (1); facioscapulohumeral muscular dystrophy 4 (1); facioscapulohumeral muscular dystrophy 1 (2); facioscapulohumeral muscular dystrophy 2 (7); Scapulohumeral Muscular Dystrophy (2)
